Organism: Homo sapiens
Source: Human Reference Atlas ASCT+B tables
Organ: allen brain
References: Bakken, Trygve E et al. 2021. “Comparative Cellular Analysis of Motor Cortex in Human, Marmoset and Mouse.” Nature 598 (7879): 111–19. https://doi.org/10.1038/s41586-021-03465-8.; https://doi.org/10.1038/s41586-021-03465-8

Gene markers (2):
HS3ST4, NOS1

Cell type: Inh L1-6 LAMP5 CA1, allen brain
Located in: Primary motor cortex
